Set: Mucinoses
Species: Homo sapiens
Database: Harmonizome dataset DISEASES Text-mining Gene-Disease Association Evidence Scores 2025
Set type: disease
Association: gene-disease associations from automated text-mining of biomedical literature
Measurement: association by text-mining

Genes (10):
- CHST11 (carbohydrate sulfotransferase 11)
- KRT74 (keratin 74)
- SRGN (serglycin)
- RFNG (RFNG O-fucosylpeptide 3-beta-N-acetylglucosaminyltransferase)
- FOXI3 (forkhead box I3)
- KRT71 (keratin 71)
- TSHR (thyroid stimulating hormone receptor)
- MFNG (MFNG O-fucosylpeptide 3-beta-N-acetylglucosaminyltransferase)
- MLPH (melanophilin)
- CAMK2N1 (calcium/calmodulin dependent protein kinase II inhibitor 1)
